Organism: Homo sapiens
Source: Enrichr library Reactome 2022
Set type: genes taking part in a curated pathway
Resource: https://reactome.org/download-data

Genes (13):
- C1QTNF1 (C1q and TNF related 1)
- DPP4 (dipeptidyl peptidase 4)
- FFAR1 (free fatty acid receptor 1)
- GATA4 (GATA binding protein 4)
- GPR119 (G protein-coupled receptor 119)
- ISL1 (ISL LIM homeobox 1)
- PAX6 (paired box 6)
- PCSK1 (proprotein convertase subtilisin/kexin type 1)
- SEC11A (SEC11 homolog A, signal peptidase complex subunit)
- SEC11C (SEC11 homolog C, signal peptidase complex subunit)
- SPCS1 (signal peptidase complex subunit 1)
- SPCS2 (signal peptidase complex subunit 2)
- SPCS3 (signal peptidase complex subunit 3)

Set: Synthesis, Secretion, And Inactivation Of Glucose-dependent Insulinotropic Polypeptide (GIP) R-HSA-400511
